spermatid development
Caenorhabditis elegans, Gene Ontology annotations

The process whose specific outcome is the progression of a spermatid over time, from its formation to the mature structure.

Identifier: GO:0007286
Synonyms: spermatid cell development; spermiogenesis
Parent terms: is a germ cell development; part of spermatid differentiation
Child terms with annotated genes: sperm individualization (1); sperm flagellum assembly (2)
Aspect: biological process
Evidence codes: IBA biological aspect of ancestor; IMP mutant phenotype

Genes annotated directly (18):
- C27D6.11 (Protein kinase domain-containing protein): involved in, IBA
- elt-1 (GATA-type domain-containing protein;Transcription factor elt-1): involved in, IMP PMID:19591818
- ife-1 (Eukaryotic translation initiation factor 4E-1;eIF-4F 25 kDa subunit): involved in, IMP PMID:19383718
- spe-10 (Palmitoyltransferase spe-10): involved in, IMP PMID:2744235
- spe-12 (uncharacterized protein): involved in, IMP PMID:10224255
- spe-15 (Myosin VI cargo binding domain-containing protein;Myosin motor domain-containing protein): involved in, IMP PMID:3197956
- spe-17 (Spermatogenesis-defective protein spe-17): involved in, IMP PMID:8349108
- spe-19 (CX domain-containing protein): involved in, IMP PMID:15939418
- spe-27 (Spermatocyte protein spe-27): involved in, IMP PMID:8722776
- spe-29 (uncharacterized protein): involved in, IMP PMID:11102362
- spe-39 (Spermatogenesis-defective protein 39): involved in, IMP PMID:14504223
- spe-4 (Presenilin spe-4): involved in, IMP PMID:9819355
- spe-8 (Spermatocyte protein spe-8): involved in, IMP PMID:2744235
- sqv-8 (Galactosylgalactosylxylosylprotein 3-beta-glucuronosyltransferase sqv-8): involved in, IMP PMID:6500256
- swm-1 (Serine protease inhibitor swm-1): involved in, IMP PMID:16461278; IMP PMID:22125495; IMP PMID:30470702
- tag-344 (Protein kinase domain-containing protein): involved in, IBA
- try-5 (Trypsin-like protease try-5): involved in, IMP PMID:22125495
- Y38H8A.4 (Protein kinase domain-containing protein): involved in, IBA

Further genes annotated to more specific terms (2):
- cfap-20 (Cilia- and flagella-associated protein 20)
- dhc-3 (Dynein Heavy Chain)
